Organism: Homo sapiens
Source: Harmonizome dataset CCLE Cell Line Gene Mutation Profiles
Set type: cell line
Association: gene-cell line associations by mutation of gene in cell line
Measurement: gene mutation by hybrid capture sequencing

Genes (85):
- AAK1 (AP2 associated kinase 1)
- ADAM28 (ADAM metallopeptidase domain 28)
- ADCK1 (aarF domain containing kinase 1)
- ADGRG4 (adhesion G protein-coupled receptor G4)
- AKAP9 (A-kinase anchoring protein 9)
- ASPH (aspartate beta-hydroxylase)
- AURKC (aurora kinase C)
- BMP4 (bone morphogenetic protein 4)
- BTG1 (BTG anti-proliferation factor 1)
- CACNB2 (calcium voltage-gated channel auxiliary subunit beta 2)
- CBL (Cbl proto-oncogene)
- CDC42BPG (CDC42 binding protein kinase gamma)
- CLTCL1 (clathrin heavy chain like 1)
- COL3A1 (collagen type III alpha 1 chain)
- CREBBP (CREB binding lysine acetyltransferase)
- CSF1R (colony stimulating factor 1 receptor)
- CYP1B1 (cytochrome P450 family 1 subfamily B member 1)
- DACH1 (dachshund family transcription factor 1)
- DGKB (diacylglycerol kinase beta)
- EDN1 (endothelin 1)
- EP300 (EP300 lysine acetyltransferase)
- EPHA6 (EPH receptor A6)
- EPHA7 (EPH receptor A7)
- ERCC3 (ERCC excision repair 3, TFIIH core complex helicase subunit)
- ETV1 (ETS variant transcription factor 1)
- FGFR3 (fibroblast growth factor receptor 3)
- FLI1 (Fli-1 proto-oncogene, ETS transcription factor)
- FN1 (fibronectin 1)
- GRIA3 (glutamate ionotropic receptor AMPA type subunit 3)
- GUCY2C (guanylate cyclase 2C)
- HIF1A (hypoxia inducible factor 1 subunit alpha)
- HNF1A (HNF1 homeobox A)
- HSP90B1 (heat shock protein 90 beta family member 1)
- ILK (integrin linked kinase)
- ITPR2 (inositol 1,4,5-trisphosphate receptor type 2)
- KAT6B (lysine acetyltransferase 6B)
- KLK7 (kallikrein related peptidase 7)
- KRAS (KRas proto-oncogene, GTPase)
- KTN1 (kinectin 1)
- LCK (LCK proto-oncogene, Src family tyrosine kinase)
- MAML3 (mastermind like transcriptional coactivator 3)
- MAP2K1 (mitogen-activated protein kinase kinase 1)
- MAP2K6 (mitogen-activated protein kinase kinase 6)
- MAP3K1 (mitogen-activated protein kinase kinase kinase 1)
- MAP3K14 (mitogen-activated protein kinase kinase kinase 14)
- MAP3K4 (mitogen-activated protein kinase kinase kinase 4)
- MAP4K3 (mitogen-activated protein kinase kinase kinase kinase 3)
- MAPK3 (mitogen-activated protein kinase 3)
- MECOM (MDS1 and EVI1 complex locus)
- MEF2A (myocyte enhancer factor 2A)
- MUSK (muscle associated receptor tyrosine kinase)
- MYLK3 (myosin light chain kinase 3)
- MYO18B (myosin XVIIIB)
- NCAM1 (neural cell adhesion molecule 1)
- NIN (ninein)
- NPM1 (nucleophosmin 1)
- NR1H2 (nuclear receptor subfamily 1 group H member 2)
- PAPPA (pappalysin 1)
- PARP1 (poly(ADP-ribose) polymerase 1)
- PASK (PAS domain containing serine/threonine kinase)
- PAX3 (paired box 3)
- PCDH15 (protocadherin related 15)
- PDE4DIP (phosphodiesterase 4D interacting protein)
- PIK3C2A (phosphatidylinositol-4-phosphate 3-kinase catalytic subunit type 2 alpha)
- PMS1 (PMS1 homolog 1, mismatch repair system component)
- PRKDC (protein kinase, DNA-activated, catalytic subunit)
- PTPN22 (protein tyrosine phosphatase non-receptor type 22)
- RARB (retinoic acid receptor beta)
- RECQL4 (RecQ like helicase 4)
- RHPN2 (rhophilin Rho GTPase binding protein 2)
- RIMS2 (regulating synaptic membrane exocytosis 2)
- RPS6KL1 (ribosomal protein S6 kinase like 1)
- SMAD4 (SMAD family member 4)
- SMO (smoothened, frizzled class receptor)
- STK25 (serine/threonine kinase 25)
- STK31 (serine/threonine kinase 31)
- TGFB2 (transforming growth factor beta 2)
- TMEM123 (transmembrane protein 123)
- TP53 (tumor protein p53)
- TP63 (tumor protein p63)
- TPH1 (tryptophan hydroxylase 1)
- TRIM37 (tripartite motif containing 37)
- TSSK4 (testis specific serine kinase 4)
- TTN (titin)
- VEGFC (vascular endothelial growth factor C)

Gene set: TCCPAN2
cell line derived from pancreas (Cancer Cell Line Encyclopedia)
